Organism: Drosophila melanogaster
Source: FlyEnrichr library GO Molecular Function 2018
Set type: genes annotated to a Gene Ontology molecular function

Genes (17):
Alp1, Alp10, Alp11, Alp12, Alp2, Alp4, Alp5, Alp8, Alp9, CG15739, CG1809, CG32487, CG32488, CG3292, CG5567, CG5577, phu

Gene list: alkaline phosphatase activity (GO:0004035)
